microRNA set: CWC22
Species: Homo sapiens
Database: miEAA, miRTarBase mature

microRNAs (3):
hsa-miR-615-3p hsa-miR-877-3p hsa-miR-484
